Hydrophis cyanocinctus: curated Gene Ontology annotations
Source: UniProt-GOA
Evidence codes: EXP inferred from experiment

extracellular region (cellular component, GO:0005576)
- P62376 (Short neurotoxin 2): located in, EXP PMID:4460292
- P25494 (Short neurotoxin 1): located in, EXP PMID:4460292
